negative regulation of epidermal growth factor receptor signaling pathway (GO:0042059)
Rattus norvegicus, miEAA, GO Annotations indirect mature

microRNAs (3):
rno-miR-200b-5p, rno-miR-200c-5p, rno-miR-200a-5p
